# phenylalanine-tRNA ligase activity

Organism: Bos taurus
Source: Gene Ontology annotations
Aspect: molecular function
Evidence codes: IEA electronic annotation

Catalysis of the reaction: ATP + L-phenylalanine + tRNA(Phe) = AMP + diphosphate + L-phenylalanyl-tRNA(Phe).

Genes annotated directly: enables, IEA (4):
- FARS2 (phenylalanyl-tRNA synthetase 2, mitochondrial)
- FARSA (phenylalanyl-tRNA synthetase subunit alpha)
- FARSB (phenylalanyl-tRNA synthetase subunit beta)
- LRRC47 (leucine rich repeat containing 47)

Identifier: GO:0004826
Synonyms: phenylalanyl-tRNA synthetase activity
Parent terms: is a aminoacyl-tRNA ligase activity
